Organism: Rattus norvegicus
Source: Gene Ontology annotations
Aspect: cellular component
Evidence codes: IDA direct assay; ISO sequence orthology; ISS sequence or structural similarity

Genes annotated directly (2):
- Trim32 (tripartite motif-containing 32): located in, ISS; ISO
- Mybpc3 (myosin binding protein C3): located in, IDA PMID:8799143; ISO

GO term: striated muscle myosin thick filament
Bipolar filaments formed of polymers of a muscle-specific myosin II isoform, found in the middle of sarcomeres in myofibrils.
Identifier: GO:0005863
Parent terms: is a myosin filament; is a myofilament; part of sarcomere
